GO term: Pip2-Oaf1 complex
Species: Saccharomyces cerevisiae S288C
Database: Gene Ontology annotations
Description: A heterodimeric complex consisting of Zn(2)Cys(6) containing transcription factors Pip2 and Oaf1. It binds to the oleate response element (ORE), found in the promoters of fatty acid-inducible genes in Saccharomyces where, in the presence of oleate this bound complex activates the transcription of genes encoding peroxisomal proteins.
Identifier: GO:0089716
Parent terms: is a RNA polymerase II transcription regulator complex
Aspect: cellular component
Evidence codes: IDA direct assay; IPI physical interaction

Genes annotated directly (2):
- OAF1 (oleate-activated transcription factor OAF1): part of, IPI with PIP2 PMID:8972187; IDA PMID:9288897
- PIP2 (oleate-activated transcription factor PIP2): part of, IPI with OAF1 PMID:8972187; IDA PMID:9288897
